elongin complex
Danio rerio, Gene Ontology annotations

A transcription elongation factor complex that suppresses RNA polymerase II pausing, and may act by promoting proper alignment of the 3'-end of nascent transcripts with the polymerase catalytic site. Consists of a transcriptionally active Elongin A subunit (about 100 kDa) and two smaller Elongin B (about 18 kDa) and Elongin C (about 15 kDa) subunits.

Identifier: GO:0070449
Synonyms: elongin (SIII) complex; transcription elongation factor SIII complex; transcription factor B (SIII) complex
Parent terms: is a transcription elongation factor complex
Aspect: cellular component
Evidence codes: IEA electronic annotation

Genes annotated directly (2):
- eloal (elongin A, like): part of, IEA
- elob (elongin B): part of, IEA
